Disease: arteriolosclerosis
Species: Xenopus laevis
Database: Alliance of Genome Resources disease annotations
Description: An arteriosclerosis that is characterized by thickening of the wall of the small arteries and arterioles, caused by deposition of hyaline material in the wall or concentric smooth muscle wall hypertrophy, and results in lumen narrowing and tissue ischemia.
Identifier: DOID:5162
Synonyms: Arterioloscleroses
Parent terms: is a arteriosclerosis
Evidence codes: IEA electronic annotation

Associated genes (2):
- c3.S (complement C3 S homeolog): marker via orthology, IEA based on C3 (Hsa)
- c3.L (complement C3 L homeolog): marker via orthology, IEA based on C3 (Hsa)
